Metapathway biotransformation Phase I and II
Homo sapiens, miEAA, miRPathDB WikiPathways mature

microRNAs (11):
- hsa-miR-3064-5p
- hsa-miR-378d
- hsa-miR-378e
- hsa-miR-378i
- hsa-miR-6861-3p
- hsa-miR-144-5p
- hsa-miR-6504-5p
- hsa-miR-378b
- hsa-miR-422a
- hsa-miR-378h
- hsa-miR-378f
